Gene list: phosphatidylinositol-3,5-bisphosphate binding (GO:0080025)
Species: Saccharomyces cerevisiae
Database: YeastEnrichr library GO Molecular Function 2018
Set type: genes annotated to a Gene Ontology molecular function

Genes (13):
ARC1, ATG18, ATG21, EGD2, ENT3, ENT5, HSV2, OSH6, PMP3, RGD1, SLA2, SSO1, TUP1
